O-ANISIDINE
Homo sapiens, Probes & Drugs

Targets (4):
- PTGS1 (prostaglandin-endoperoxide synthase 1): cellular pActivity 5.5
- ADRA2B (adrenoceptor alpha 2B): cellular pActivity 5.77
- ALOX15 (arachidonate 15-lipoxygenase): biochemical pActivity 5.69
- ALDH1A1 (aldehyde dehydrogenase 1 family member A1): biochemical pActivity 4.35
